CDX4 (caudal type homeobox 4)
Homo sapiens, ChEA3 tissue library, breast

Content: genes co-expressed with the factor in samples of this tissue

Co-expressed genes (300):
OSTCP5, RP11-511I11.2, IGKV1D-22, AC090453.1, CTSLP1, RPS5P7, IGHV1-12, IGHV1OR16-3, RP11-113C12.2, AC006987.6, RP11-635O16.1, RP11-1007J8.1, AC152010.1, RPS26P35, RP11-324J13.1, RP4-591B8.3, HSPE1P19, RP11-388G3.1, MKNK2P1, CTD-2553L13.7, MESTP2, NCAPD2P1, ENPP7P14, RP1-281E18.1, RPS21P8,
RD3, FAM90A7, IGLV7-35, KRTAP2-5P, RP11-468N14.5, GU182357.6, FAM90A21P, IGKV2D-23, AC009237.5, CFL1P2, RP11-266I3.8, REXO1L4P, CHEK2P5, MED28P5, TAAR9, PABPC1P13, RP11-399L7.3, RP5-945F2.1, RPP40P1, CTD-2302A16.2, RP11-502M1.1, RP11-170L3.5, GPR156, PYDC2, RP11-776A13.4,
NPS, TUBB4BP4, EIF2S2P2, RP11-293G6__B.8, OR4A5, RPS27P12, EFCAB8, SETD6P1, CXorf65, YR211F11.2, KIR2DS5, RP11-56P9.5, MAP1LC3P, GFRA2, OR51M1, OR9S24P, RP11-32P22.1, CPLX3, RP4-633H17.2, CCNYL3, RP11-1053O12.1, RP11-72M10.7, PABPC1P12, POTEA, RP11-96J19.1,
CTD-2272G21.2, RP11-1217F2.19, RP11-210H10__A.1, PCDH8P1, HOXA13, RP11-1217F2.22, CDH22, DRD5P2, BOD1L2, IGKV2-23, SMARCE1P4, IL2RG, TMEM100, EFHB, B3GNT2P1, SPA17P1, RP11-216P16.7, KB-288A10.17, OR12D3, OR3D1P, CCDC102A, GLULP3, RP11-956A19.1, CCDC28A-AS1, KRTAP13-4,
RP11-472G23.3, RPL36AP35, OR51G1, AC006987.5, RP6-127F18.2, RP11-738O11.13, RNF5P1, CYP46A4P, HOXA11, RP11-466F5.4, AC007312.3, AL590762.11, RP1-241P17.7, SEMA6D, BNIP3P36, OSBPL9P1, HMGN2P39, RP11-365H23.1, MEMO1P4, RPL7L1P12, RP11-361A21.3, RP11-107C10.1, HMGB3P14, TFPT, RP11-754I20.1,
RP11-94P14.1, CELA2B, OR8U3, GM2AP1, DEFB113, OR5AM1P, RPA2P3, KLF2P2, KCNT1, BRD7P4, RP11-15E1.6, RP11-496I2.4, RPSAP10, AP000351.3, NKX6-2, METTL15P3, OR5M5P, ARL2BPP6, GPRASP3P1, PDLIM1P2, TEX36, RP11-707M1.7, SFTPC, AC090774.2, RP11-158D2.1,
RP11-735A19.3, IGKV1-22, MTND5P6, ZNF45, RP5-1050K3.3, SLC25A6, ADCYAP1R1, SLC10A6, OR4K6P, CNN2P3, RP11-197O8.1, RP11-30P6.1, MARCHF3, RPL35AP21, EGLN2, RP4-785G19.2, SPTLC1P4, AC004754.3, RP11-468N14.1, TRAPPC2B, KRT18P64, MTND4LP7, RP11-81A1.8, LRIT1, IMPDH1P6,
AC004987.9, RP11-152F13.10, CFAP77, MTND4P4, HS3ST5, EGLN3P1, FUT7, MTCO3P10, CNN2P2, RP11-44F14.4, XTBD1P1, UBL4B, YBX2P1, AL590763.16, AC128677.3, RP11-1109M24.12, RP11-626K17.5, RP11-5P18.10, AKAP8P1, CASQ1, TRGVB, COLEC11, RP11-79C23.1, KIR2DS1, RPS4XP12,
RP11-989E6.11, RP11-310H4.6, AC002366.3, AC002429.5, RP11-392A14.9, SH2B1, OR7E62P, TYRO3P, RP11-157L3.11, RPL7L1P9, RP11-493E3.1, RP4-777G9.1, CEACAM22P, SMARCE1P3, ADAM20P2, PDLIM1P3, BORCS8P1, NPIPB1P, PCARE, DTX2P1, IFNA21, SYN1, AP1S2P1, RP11-466F5.3, LHCGR,
AC004022.8, OR2T11, UOX, NR4A3, SYT7, RPL22P18, LINC00328-2P, FAM151B, SPMIP7, FOXO4, MTCYBP29, RP11-822E23.6, ESRRA, RP11-479A21.1, RP11-1217F2.21, RP11-548K12.10, WDR75, PIK3C2B, ALOX12P2, MT1HL1, TRPV3, PABPC1P8, AC125634.1, MTATP6P19, RP11-644F5.12,
ADAM21P1, TRMT112P3, ZP3RP, RP11-568G11.4, WBP11P1, TSPYL6, CDK5P1, AL121657.4, CFL1P3, OR7E122P, RPL10AP5, NUDT1, TBX21, MTCYBP32, FOLH1B, RP11-548K12.3, SLC23A2, TYW1, HSPD1P15, RP11-192C21.3, KNOP1P5, FAM201B, OFD1P17, GRIA3, RP11-707O23.5,
RAP1GAP, IGLVIVOR22-1, RPL21P108, SBDS, TSPAN10, KLHL26, RGSL1, NDUFS5P2, FUT8, GOLGA2P3Y, ATP2B3, MTND1P27, PRAMEF2, RP11-501C14.9, VN1R17P, AL121578.7, RP5-1173I20.1, RP11-272P10.3, AF186192.5, DEFB125, RP11-366M4.14, RP11-582E3.4, SAMD7, PGAP4, GALNTL6
